Set: Calprotectin complex
Species: Homo sapiens
Database: Enrichr library Jensen COMPARTMENTS
Set type: proteins located in a subcellular compartment
Resource: http://compartments.jensenlab.org/

Genes (119):
- CXCL8 (C-X-C motif chemokine ligand 8)
- UST (uronyl 2-sulfotransferase)
- CNTN3 (contactin 3)
- SERPINB10 (serpin family B member 10)
- ARMC10 (armadillo repeat containing 10)
- TRAPPC3 (trafficking protein particle complex subunit 3)
- LYZ (lysozyme)
- IL2 (interleukin 2)
- CHI3L1 (chitinase 3 like 1)
- S100A12 (S100 calcium binding protein A12)
- FGF23 (fibroblast growth factor 23)
- CRP (C-reactive protein)
- SAA1 (serum amyloid A1)
- ATP12A (ATPase H+/K+ transporting non-gastric alpha2 subunit)
- RNASE2 (ribonuclease A family member 2)
- ALB (albumin)
- IL10 (interleukin 10)
- CDSN (corneodesmosin)
- CTLA4 (cytotoxic T-lymphocyte associated protein 4)
- HSA-MIR-106A-5P
- AGER (advanced glycosylation end-product specific receptor)
- CD79A (CD79a molecule)
- TNFRSF1B (TNF receptor superfamily member 1B)
- TLR4 (toll like receptor 4)
- REG3G (regenerating family member 3 gamma)
- IL1B (interleukin 1 beta)
- FARSA (phenylalanyl-tRNA synthetase subunit alpha)
- SLC25A15 (solute carrier family 25 member 15)
- IL26 (interleukin 26)
- MMP3 (matrix metallopeptidase 3)
- RNASE3 (ribonuclease A family member 3)
- CEBPA (CCAAT enhancer binding protein alpha)
- TRIM22 (tripartite motif containing 22)
- S100A7 (S100 calcium binding protein A7)
- ICAM1 (intercellular adhesion molecule 1)
- S100A9 (S100 calcium binding protein A9)
- IL1R2 (interleukin 1 receptor type 2)
- FABP2 (fatty acid binding protein 2)
- GOT2 (glutamic-oxaloacetic transaminase 2)
- IL22 (interleukin 22)
- LTF (lactotransferrin)
- SPP1 (secreted phosphoprotein 1)
- KLK8 (kallikrein related peptidase 8)
- SDF4 (stromal cell derived factor 4)
- PNLIP (pancreatic lipase)
- SDS (serine dehydratase)
- SLC11A1 (solute carrier family 11 member 1)
- LCN2 (lipocalin 2)
- RIOK3 (RIO kinase 3)
- IL13 (interleukin 13)
- PGAM1 (phosphoglycerate mutase 1)
- RORC (RAR related orphan receptor C)
- ELANE (elastase, neutrophil expressed)
- LBP (lipopolysaccharide binding protein)
- SEMA6C (semaphorin 6C)
- MMP9 (matrix metallopeptidase 9)
- CAMP (cathelicidin antimicrobial peptide)
- SERPINA1 (serpin family A member 1)
- CD163 (CD163 molecule)
- CXCL10 (C-X-C motif chemokine ligand 10)
- HP (haptoglobin)
- CARD8 (caspase recruitment domain family member 8)
- CEACAM8 (CEA cell adhesion molecule 8)
- CD177 (CD177 molecule)
- CGB7 (chorionic gonadotropin subunit beta 7)
- DEFB4B (defensin beta 4B)
- REG3A (regenerating family member 3 alpha)
- ATP1A2 (ATPase Na+/K+ transporting subunit alpha 2)
- CA1 (carbonic anhydrase 1)
- CXCL2 (C-X-C motif chemokine ligand 2)
- ADSL (adenylosuccinate lyase)
- AGPS (alkylglycerone phosphate synthase)
- LRG1 (leucine rich alpha-2-glycoprotein 1)
- GHRL (ghrelin and obestatin prepropeptide)
- CRYGD (crystallin gamma D)
- SCG3 (secretogranin III)
- ACOD1 (aconitate decarboxylase 1)
- CELA3B (chymotrypsin like elastase 3B)
- TNF (tumor necrosis factor)
- IL6 (interleukin 6)
- DEFB4A (defensin beta 4A)
- CD74 (CD74 molecule)
- SLC39A14 (solute carrier family 39 member 14)
- MYG1 (MYG1 exonuclease)
- DEFA5 (defensin alpha 5)
- FOXP3 (forkhead box P3)
- TNFRSF11B (TNF receptor superfamily member 11b)
- FCGR1A (Fc gamma receptor Ia)
- CELA1 (chymotrypsin like elastase 1)
- CRYBB2 (crystallin beta B2)
- MMP7 (matrix metallopeptidase 7)
- FKBP4 (FKBP prolyl isomerase 4)
- S100A8 (S100 calcium binding protein A8)
- CGB3 (chorionic gonadotropin subunit beta 3)
- REG1B (regenerating family member 1 beta)
- CD4 (CD4 molecule)
- CSTA (cystatin A)
- MMP8 (matrix metallopeptidase 8)
- NOD2 (nucleotide binding oligomerization domain containing 2)
- IFIT5 (interferon induced protein with tetratricopeptide repeats 5)
- CCL20 (C-C motif chemokine ligand 20)
- ATP4A (ATPase H+/K+ transporting subunit alpha)
- MPO (myeloperoxidase)
- IL17A (interleukin 17A)
- EPX (eosinophil peroxidase)
- CGB8 (chorionic gonadotropin subunit beta 8)
- BPI (bactericidal permeability increasing protein)
- CCL2 (C-C motif chemokine ligand 2)
- S100A13 (S100 calcium binding protein A13)
- MMP26 (matrix metallopeptidase 26)
- BMP3 (bone morphogenetic protein 3)
- MRAP (melanocortin 2 receptor accessory protein)
- MMP1 (matrix metallopeptidase 1)
- IL17F (interleukin 17F)
- NDRG4 (NDRG family member 4)
- IL1A (interleukin 1 alpha)
- TIMP1 (TIMP metallopeptidase inhibitor 1)
- CD40LG (CD40 ligand)
- CD68 (CD68 molecule)
